# keratinocyte differentiation

Organism: Bos taurus
Source: Gene Ontology annotations
Aspect: biological process
Evidence codes: IBA biological aspect of ancestor; IEA electronic annotation; ISS sequence or structural similarity

The process in which a relatively unspecialized cell acquires specialized features of a keratinocyte.

Genes annotated directly (10):
- CASP3 (caspase 3): involved in, IBA
- KRT14 (keratin 14): involved in, IBA
- TGM3 (transglutaminase 3): involved in, IBA; IEA
- KRT10 (keratin 10): involved in, IEA; IBA
- WNT5A (Wnt family member 5A): involved in, ISS; IEA
- PPP3CA (protein phosphatase 3 catalytic subunit alpha): involved in, ISS
- TGM1 (transglutaminase 1): involved in, IBA; IEA
- ASAH1 (N-acylsphingosine amidohydrolase 1): involved in, ISS
- ST14 (ST14 transmembrane serine protease matriptase): involved in, IBA; ISS
- MED1 (mediator complex subunit 1): involved in, ISS; IEA

Genes annotated directly: involved in, IEA (14):
- PNPLA1 (patatin like phospholipase domain containing 1)
- SLC39A2 (solute carrier family 39 member 2)
- ACER1 (alkaline ceramidase 1)
- POU2F3 (POU class 2 homeobox 3)
- NFKBIZ (NFKB inhibitor zeta)
- CSTA (cystatin A)
- CLIC4 (chloride intracellular channel 4)
- WNT16 (Wnt family member 16)
- CERS3 (ceramide synthase 3)
- ANXA1 (annexin A1)
- DSP (desmoplakin)
- SCEL (sciellin)
- IL17A (interleukin 17A)
- GRHL2 (grainyhead like transcription factor 2)

Further genes annotated to more specific terms (25):
A0AAA9THS2, ABCA12, KDF1, KRT1, KRT2, KRT3, KRT5, KRT7, KRT71, KRT72, KRT73, KRT74, KRT75, KRT77, KRT78, KRT79, KRT80, KRT81, KRT83, KRT84, KRT86, LOC100336907, LOC507184, LOC618359, LOC787600

Identifier: GO:0030216
Synonyms: keratinocyte cell differentiation
Parent terms: is a epidermal cell differentiation; part of skin development
Child terms with annotated genes: keratinocyte development (2); keratinization (26)
